Organism: Homo sapiens
Source: Alliance of Genome Resources disease annotations
Evidence codes: IAGP association of genotype and phenotype; IEA electronic annotation

Associated genes (3):
- ADGRV1 (adhesion G protein-coupled receptor V1): implicated via orthology, IEA based on Adgrv1 (Mmu) | implicated, IAGP
- PDZD7 (PDZ domain containing 7): implicated, IAGP
- SLC4A7 (solute carrier family 4 member 7): implicated via orthology, IEA based on Slc4a7 (Mmu)

Disease: Usher syndrome type 2C
An Usher syndrome type 2 that has material basis in homozygous or compound heterozygous mutation in the ADGRV1 gene on chromosome 5q14.
Identifier: DOID:0110839
Synonyms: USH2C; Usher syndrome IIC; Usher Syndrome, Type IIC
Parent terms: is a digenic disease; is a Usher syndrome type 2
